prenyltransferase activity
Schizosaccharomyces pombe, Gene Ontology annotations

Catalysis of the transfer of a prenyl group from one compound (donor) to another (acceptor).

Identifier: GO:0004659
Parent terms: is a transferase activity, transferring alkyl or aryl (other than methyl) groups
Child terms with annotated genes: protein prenyltransferase activity (5); 4-hydroxybenzoate polyprenyltransferase activity (1); protoheme IX farnesyltransferase activity (1); squalene synthase [NAD(P)H] activity (1); prenyl diphosphate synthase activity (6)
Aspect: molecular function
Evidence codes: IBA biological aspect of ancestor; IEA electronic annotation

Genes annotated directly (5):
- ppt1 (para-hydroxybenzoate--polyprenyltransferase Ppt1): enables, IEA
- dlp1 (decaprenyl diphosphate synthase subunit 2 Dlp1): enables, IBA
- spo9 (ER farnesyl pyrophosphate synthetase Erg20): enables, IEA
- dps1 (decaprenyl diphosphate synthase subunit Dps1): enables, IEA; IBA
- fps1 (geranyltranstransferase Fps1): enables, IEA

Further genes annotated to more specific terms (9):
cox10, cwg2, erg9, nus1, bet4, rer2, ptb1, cwp1, cpp1
